Organism: Homo sapiens
Source: Rat Genome Database Pathway Ontology annotations
Evidence codes: IMP mutant phenotype; TAS traceable author statement

Genes annotated directly (3):
- UFD1 (ubiquitin recognition factor in ER associated degradation 1): TAS PMID:11496370
- MED15 (mediator complex subunit 15): IMP PMID:12497610
- KCNN3 (potassium calcium-activated channel subfamily N member 3): IMP PMID:12007452

Pathway: schizophrenia pathway
Schizophrenia is a psychiatric diagnosis denoting a persistent, often chronic, mental illness variously affecting behavior, thinking, and emotion. The term schizophrenia comes from the Greek words schizo, (split or divide) and phrenos, (mind) and is best translated as 'shattered mind'.
Identifier: PW:0000241
Parent terms: is a neuropsychiatric disease pathway
